Organism: Caenorhabditis elegans
Source: WormEnrichr library GO Biological Process 2018
Set type: genes annotated to a Gene Ontology biological process

Genes (33):
- asp-19 (Peptidase A1 domain-containing protein)
- F19C7.4 (Serine protease K12H4.7)
- mppa-1 (Mitochondrial-processing peptidase subunit alpha)
- F46F5.5 (Lon proteolytic domain-containing protein)
- ucr-1 (Cytochrome b-c1 complex subunit 1, mitochondrial;Peptidase M16 C-terminal domain-containing protein)
- Y18H1A.9 (Zinc carboxypeptidase A 1)
- asp-13 (Peptidase A1 domain-containing protein)
- asp-14 (Peptidase A1 domain-containing protein)
- asp-18 (Peptidase A1 domain-containing protein)
- asp-17 (Aspartic protease 17)
- rom-4 (Peptidase S54 rhomboid domain-containing protein;Rhomboid-like protein)
- ctsa-2 (Carboxypeptidase)
- Y32F6A.5 (Retinoid-inducible serine carboxypeptidase)
- Y16B4A.2 (Carboxypeptidase)
- C02G6.2 (Insulin-degrading enzyme)
- hrg-7 (Aspartic protease 10)
- asp-12 (Peptidase A1 domain-containing protein)
- Y51A2D.8 (Cysteine proteinase)
- C28F5.4 (pseudo)
- asp-15 (Peptidase A1 domain-containing protein)
- F26E4.3 (putative peptidase C1-like protein F26E4.3)
- Y40H7A.10 (Cathepsin L-like proteinase)
- ctsa-3.2 (Serine carboxypeptidase ctsa-3.2)
- asp-16 (Peptidase A1 domain-containing protein)
- F19C7.2 (Serine protease K12H4.7)
- K02E7.10 (Peptidase C1A papain C-terminal domain-containing protein)
- rom-3 (Peptidase S54 rhomboid domain-containing protein)
- F56F10.1 (Putative serine protease F56F10.1)
- Y67H2A.7 (Peptidase M3A/M3B catalytic domain-containing protein)
- C32B5.13 (Peptidase C1A papain C-terminal domain-containing protein)
- Y51A2D.1 (Pept_C1 domain-containing protein)
- F32H5.1 (Peptidase C1A papain C-terminal domain-containing protein)
- tag-196 (Cathepsin F)

Set: Y47G6A.19
